Organism: Homo sapiens
Source: miEAA, miRWalk GO mature

microRNAs (177):
hsa-miR-484, hsa-miR-644a, hsa-miR-1292-5p, hsa-miR-30e-5p, hsa-miR-145-5p, hsa-miR-21-5p, hsa-miR-1260a, hsa-miR-148b-3p, hsa-miR-149-5p, hsa-miR-296-3p, hsa-miR-151a-5p, hsa-miR-375-3p, hsa-miR-1307-3p, hsa-miR-137-3p, hsa-miR-1229-3p, hsa-miR-3176, hsa-miR-331-3p, hsa-miR-1224-5p, hsa-miR-100-5p, hsa-miR-20a-5p, hsa-miR-146b-5p, hsa-miR-346, hsa-miR-146a-5p, hsa-miR-422a, hsa-miR-378a-3p,
hsa-miR-212-3p, hsa-miR-877-5p, hsa-miR-205-5p, hsa-miR-15a-5p, hsa-miR-130b-3p, hsa-miR-23b-3p, hsa-miR-605-5p, hsa-miR-16-5p, hsa-miR-30c-5p, hsa-miR-23a-3p, hsa-miR-181b-5p, hsa-miR-320b, hsa-miR-184, hsa-miR-376a-3p, hsa-miR-330-5p, hsa-miR-17-5p, hsa-miR-34a-5p, hsa-miR-766-3p, hsa-miR-15b-5p, hsa-miR-26b-5p, hsa-miR-30d-5p, hsa-miR-328-3p, hsa-miR-421, hsa-miR-320a-3p, hsa-miR-125b-5p,
hsa-miR-19b-3p, hsa-miR-106a-5p, hsa-miR-199b-5p, hsa-miR-155-5p, hsa-miR-128-3p, hsa-miR-941, hsa-miR-423-3p, hsa-miR-625-5p, hsa-miR-92a-3p, hsa-miR-326, hsa-miR-194-5p, hsa-miR-7-5p, hsa-miR-378a-5p, hsa-miR-222-3p, hsa-miR-10a-5p, hsa-miR-132-3p, hsa-miR-18a-5p, hsa-miR-93-3p, hsa-miR-361-5p, hsa-miR-197-3p, hsa-miR-340-5p, hsa-miR-1237-3p, hsa-miR-1296-5p, hsa-miR-29b-3p, hsa-miR-215-5p,
hsa-miR-589-3p, hsa-miR-1250-5p, hsa-miR-342-5p, hsa-miR-1-3p, hsa-miR-31-5p, hsa-miR-504-5p, hsa-miR-769-3p, hsa-miR-598-3p, hsa-miR-877-3p, hsa-miR-181a-5p, hsa-miR-192-5p, hsa-miR-454-3p, hsa-let-7c-5p, hsa-miR-96-5p, hsa-miR-98-5p, hsa-miR-1260b, hsa-miR-1301-3p, hsa-miR-708-5p, hsa-miR-182-3p, hsa-miR-148a-3p, hsa-miR-1914-5p, hsa-miR-30b-5p, hsa-miR-196a-5p, hsa-miR-935, hsa-miR-339-5p,
hsa-miR-532-3p, hsa-miR-125a-3p, hsa-miR-99a-5p, hsa-miR-576-5p, hsa-miR-99b-3p, hsa-miR-191-5p, hsa-let-7e-5p, hsa-miR-744-5p, hsa-miR-151a-3p, hsa-miR-423-5p, hsa-let-7g-5p, hsa-miR-455-3p, hsa-miR-335-5p, hsa-miR-200c-3p, hsa-miR-505-3p, hsa-miR-22-5p, hsa-miR-27b-3p, hsa-miR-330-3p, hsa-miR-107, hsa-miR-30a-5p, hsa-miR-940, hsa-let-7d-5p, hsa-miR-196b-3p, hsa-miR-1303, hsa-let-7g,
hsa-miR-29a-3p, hsa-let-7f-5p, hsa-miR-342-3p, hsa-miR-195-5p, hsa-miR-185-5p, hsa-miR-1226-3p, hsa-miR-92a-1-5p, hsa-miR-138-5p, hsa-miR-182-5p, hsa-miR-22-3p, hsa-miR-106b-3p, hsa-miR-1236-3p, hsa-miR-193a-3p, hsa-miR-103a-3p, hsa-miR-130b-5p, hsa-miR-503-5p, hsa-miR-3615, hsa-miR-193b-3p, hsa-miR-221-3p, hsa-miR-99b-5p, hsa-miR-92b-3p, hsa-miR-1224-3p, hsa-miR-24-3p, hsa-miR-125a-5p, hsa-let-7a-5p,
hsa-miR-18a-3p, hsa-miR-548a-3p, hsa-miR-769-5p, hsa-miR-25-3p, hsa-miR-425-5p, hsa-miR-652-3p, hsa-miR-320c, hsa-miR-1295a, hsa-miR-425-3p, hsa-miR-615-3p, hsa-miR-106b-5p, hsa-miR-324-5p, hsa-miR-93-5p, hsa-miR-10b-5p, hsa-miR-26a-5p, hsa-miR-378c, hsa-miR-1180-3p, hsa-miR-30e-3p, hsa-miR-671-5p, hsa-miR-133b, hsa-miR-17-3p, hsa-miR-324-3p, hsa-miR-124-3p, hsa-miR-628-3p, hsa-miR-186-5p,
hsa-let-7b-5p, hsa-miR-183-5p

microRNA set: GO0030529 ribonucleoprotein complex
